Organism: Mus musculus
Source: Alliance of Genome Resources curated wild-type expression (part 2 of 10)
Aspect: anatomical structure

Genes expressed here, continued:
- Bcan: (TS23, RNA in situ) PMID:21267068; (TS22, RNA in situ) PMID:14681479; 1 more
- Bcar1: (TS28, RNA in situ) PMID:15226823; (TS28, RNA in situ) PMID:16687575; 1 more
- Bcas2: (TS28, RNA in situ) PMID:16602821; (TS23, RNA in situ) PMID:16602821
- Bcat1: (TS22, RNA in situ) PMID:14681479; (TS28, RNA in situ) PMID:17150414
- Bcat2: (TS22, RNA in situ) PMID:14681479
- Bckdha (branched chain ketoacid dehydrogenase E1, alpha polypeptide): (TS22, RNA in situ) PMID:14681479
- Bckdhb: (TS22, RNA in situ) PMID:14681479
- Bcl10 (B cell leukemia/lymphoma 10): (TS23, RNA in situ) PMID:16602821; (TS28, RNA in situ) PMID:16602821
- Bcl11a: (TS28, knock-in reporter) PMID:27453576
- Bcl11b: (TS23, RNA in situ) PMID:16602821; (TS26, RNA in situ) PMID:15465497; 2 more
- Bcl2 (B cell leukemia/lymphoma 2): (TS28, RT-PCR)
- Bcl2l1: (TS28, RT-PCR)
- Bcl2l2: (TS28, RT-PCR); (TS28, RNA in situ) PMID:16602821; 1 more
- Bcl6: (TS28, RNA in situ) PMID:16602821; (TS23, RNA in situ) PMID:16602821; 1 more
- Bcl7a (B cell CLL/lymphoma 7A): (TS27, western) PMID:36305367; (TS25, immunohistochemistry) PMID:36305367; 2 more
- Bcl7b (B cell CLL/lymphoma 7B): (TS28, knock-in reporter) PMID:24194600
- Bcl9 (B cell CLL/lymphoma 9): (TS23, RNA in situ) PMID:21267068
- Bclaf1: (TS28, RNA in situ) PMID:16602821; (TS23, RNA in situ) PMID:16602821
- Bclaf3: (TS28, RNA in situ) PMID:16602821; (TS23, RNA in situ) PMID:16602821
- Bco1: (TS22, RNA in situ) PMID:14681479
- Bcr (BCR activator of RhoGEF and GTPase): (TS28, RT-PCR) PMID:14614146
- Bdh1: (TS22, RNA in situ) PMID:14681479
- Bdnf: (TS27, RT-PCR) PMID:11516565; (TS22, RNA in situ) PMID:14681479; 10 more
- Bdp1: (TS22, RNA in situ) PMID:14681479
- BE949265: (TS28, RNA in situ) PMID:15226823
- Becn1: (TS23, RNA in situ) PMID:16602821; (TS28, RNA in situ) PMID:16602821
- Bhlhe22: (TS28, RNA in situ) PMID:15226823; (TS28, RNA in situ) PMID:16602821; 6 more
- Bhlhe40: (TS28, knock-in reporter) PMID:24194600
- Bicc1: (TS28, RNA in situ) PMID:16602821; (TS23, RNA in situ) PMID:16602821; 1 more
- Bicd2 (BICD cargo adaptor 2): (TS23, RNA in situ) PMID:16602821; (TS28, RNA in situ) PMID:16602821
- Bicdl1: (TS28, knock-in reporter) PMID:24194600
- Bid: (TS28, RT-PCR)
- Bin1: (TS23, RNA in situ) PMID:16602821; (TS28, RNA in situ) PMID:16602821
- Birc5: (TS22, RNA in situ) PMID:14681479
- Blk: (TS23, RNA in situ) PMID:16602821; (TS28, RNA in situ) PMID:16602821
- Bloc1s2: (TS28, knock-in reporter) PMID:24194600
- Bloc1s6: (TS27, western) PMID:19546860; (TS28, western) PMID:19546860
- Bltp1: (TS28, knock-in reporter) PMID:24194600
- Bmal1: (TS28, western) PMID:41501308
- Bmerb1: (TS28, RNA in situ) PMID:25099998; (TS27, RNA in situ) PMID:25099998; 1 more
- Bmi1: (TS28, RNA in situ) PMID:16602821; (TS23, RNA in situ) PMID:16602821; 2 more
- Bmp1: (TS23, RNA in situ) PMID:16602821; (TS28, RNA in situ) PMID:16602821
- Bmp15: (TS23, RNA in situ) PMID:16602821; (TS28, RNA in situ) PMID:16602821
- Bmp2: (TS28, RNA in situ) PMID:16602821
- Bmp3: (TS23, RNA in situ) PMID:16602821; (TS28, RNA in situ) PMID:16602821
- Bmp4: (TS23, RNA in situ) PMID:16602821; (TS22, RNA in situ) PMID:14681479; 1 more
- Bmp5: (TS28, RNA in situ) PMID:16602821
- Bmp6 (bone morphogenetic protein 6): (TS28, RNA in situ) PMID:16602821; (TS28, RNA in situ) PMID:15226823; 3 more
- Bmp7: (TS23, RNA in situ) PMID:16602821; (TS28, RNA in situ) PMID:16602821
- Bmp8a: (TS28, RT-PCR)
- Bmpr1a: (TS23, RNA in situ) PMID:16602821; (TS28, RNA in situ) PMID:16602821; 1 more
- Bmpr1b: (TS23, RNA in situ) PMID:16602821; (TS28, RNA in situ) PMID:16602821
- Bmpr2: (TS23, RNA in situ) PMID:16602821; (TS28, RNA in situ) PMID:16602821
- Bmx (BMX non-receptor tyrosine kinase): (TS28, RNA in situ) PMID:16602821; (TS23, RNA in situ) PMID:16602821
- Bmyc: (TS28, RNA in situ) PMID:16602821; (TS23, RNA in situ) PMID:16602821
- Bnip3: (TS28, RNA in situ) PMID:16602821; (TS23, RNA in situ) PMID:16602821
- Bnip3l: (TS23, RNA in situ) PMID:16602821; (TS22, RNA in situ) PMID:14681479; 2 more
- Boc: (TS28, RNA in situ) PMID:16602821; (TS23, RNA in situ) PMID:16602821; 1 more
- Bok: (TS28, RNA in situ) PMID:16602821; (TS23, RNA in situ) PMID:16602821
- Bola1: (TS28, knock-in reporter) PMID:24194600
- Boll: (TS27, RNA in situ) PMID:16033648
- Borcs6: (TS28, knock-in reporter) PMID:24194600
- Borcs8: (TS28, knock-in reporter) PMID:24194600
- Bpifa2: (TS23, RNA in situ) PMID:16602821; (TS28, RNA in situ) PMID:16602821
- Bptf: (TS28, RNA in situ) PMID:16602821; (TS23, RNA in situ) PMID:16602821
- Braf: (TS26, RNA in situ) PMID:28973166; (TS28, RT-PCR)
- Brap: (TS28, RNA in situ) PMID:16602821; (TS23, RNA in situ) PMID:16602821
- Brca1: (TS28, RT-PCR); (TS22, RNA in situ) PMID:14681479
- Brca2: (TS28, RT-PCR); (TS22, RNA in situ) PMID:14681479
- Brd7 (bromodomain containing 7): (TS23, RNA in situ) PMID:16602821; (TS28, RNA in situ) PMID:16602821
- Brdt: (TS28, RNA in situ) PMID:16602821; (TS23, RNA in situ) PMID:16602821
- Brk1: (TS28, knock-in reporter) PMID:20861187
- Brwd1: (TS27, RNA in situ) PMID:16033648; (TS22, RNA in situ) PMID:14681479
- Bsg: (TS28, RNA in situ) PMID:9572580
- Bsn: (TS28, RNA in situ) PMID:16602821; (TS28, RNA in situ) PMID:15226823; 1 more
- Btbd17: (TS23, RNA in situ) PMID:16602821; (TS28, RNA in situ) PMID:16602821
- Btbd3: (TS28, knock-in reporter) PMID:24194600
- Btbd8 (BTB domain containing 8): (TS28, RNA in situ) PMID:16602821; (TS23, RNA in situ) PMID:16602821; 2 more
- Btf3: (TS22, RNA in situ) PMID:14681479; (TS28, RNA in situ) PMID:15226823
- Btf3l4: (TS22, RNA in situ) PMID:14681479
- Btg1: (TS28, RNA in situ) PMID:15226823; (TS28, RNA in situ) PMID:16602821; 1 more
- Btg2: (TS28, knock-in reporter) PMID:24194600
- Btg3: (TS28, RNA in situ) PMID:16602821; (TS22, RNA in situ) PMID:14681479; 1 more
- Btg4: (TS28, RNA in situ) PMID:16602821; (TS23, RNA in situ) PMID:16602821
- Btrc: (TS28, knock-in reporter) PMID:24194600; (TS23, RNA in situ) PMID:21267068
- Bub1: (TS22, RNA in situ) PMID:14681479
- Bub1b: (TS22, RNA in situ) PMID:14681479
- Bzw2: (TS28, knock-in reporter) PMID:24194600
- C030029H13Rik: (TS28, RNA in situ) PMID:16901643
- C130023C23Rik (Riken cDNA C130023C23 gene): (TS28, RNA in situ) PMID:16602821; (TS23, RNA in situ) PMID:16602821
- C130051G18Rik: (TS28, RNA in situ) PMID:16602821; (TS23, RNA in situ) PMID:16602821
- C130057M05Rik: (TS28, RNA in situ) PMID:16602821; (TS23, RNA in situ) PMID:16602821
- C1galt1: (TS22, RNA in situ) PMID:14681479
- C1qb (complement component 1, q subcomponent, beta polypeptide): (TS28, knock-in reporter) PMID:24194600
- C1ql1: (TS28, RT-PCR) PMID:20525073
- C1ql2: (TS28, RT-PCR) PMID:20525073
- C1ql3: (TS28, RT-PCR) PMID:20525073
- C1qtnf2: (TS28, knock-in reporter) PMID:24194600
- C1qtnf4: (TS28, RNA in situ) PMID:15226823
- C1qtnf5: (TS28, knock-in reporter) PMID:24194600
- C8b: (TS28, knock-in reporter) PMID:24194600
- Ca10: (TS28, immunohistochemistry) PMID:12531530; (TS22, RNA in situ) PMID:14681479
- Ca11: (TS28, immunohistochemistry) PMID:12531530
- Ca12: (TS22, RNA in situ) PMID:14681479; (TS28, RNA in situ) PMID:16602821
- Ca14 (carbonic anhydrase 14): (TS22, RNA in situ) PMID:14681479
- Ca15: (TS22, RNA in situ) PMID:14681479
- Ca2: (TS22, RNA in situ) PMID:14681479
- Ca8: (TS28, immunohistochemistry) PMID:12531530; (TS28, RNA in situ) PMID:16602821
- Cab39l: (TS28, knock-in reporter) PMID:24194600; (TS28, RNA in situ) PMID:16602821; 1 more
- Cables1: (TS28, RNA in situ) PMID:16602821; (TS23, RNA in situ) PMID:16602821
- Cabp1: (TS28, knock-in reporter) PMID:24194600
- Cabp4: (TS28, RNA in situ) PMID:15226823
- Cacna1a: (TS24, RT-PCR) PMID:20188150; (TS27, RT-PCR) PMID:20188150; 2 more
- Cacna1b: (TS28, RT-PCR) PMID:24453333; (TS28, RT-PCR) PMID:20188150; 3 more
- Cacna1c: (TS28, RT-PCR) PMID:24453333; (TS28, RT-PCR) PMID:20188150; 3 more
- Cacna1d: (TS27, RT-PCR) PMID:20188150; (TS28, RT-PCR) PMID:24453333; 4 more
- Cacna1e: (TS28, RT-PCR) PMID:24453333; (TS28, RT-PCR) PMID:20188150; 2 more
- Cacna1f: (TS28, RT-PCR) PMID:24453333
- Cacna1g: (TS28, RNA in situ) PMID:16602821; (TS23, RNA in situ) PMID:16602821
- Cacna1i: (TS28, knock-in reporter) PMID:24194600
- Cacna1s: (TS28, RNA in situ) PMID:16602821; (TS28, RT-PCR) PMID:24453333; 1 more
- Cacna2d1: (TS24, RT-PCR) PMID:20188150; (TS27, RT-PCR) PMID:20188150; 2 more
- Cacna2d2: (TS24, RT-PCR) PMID:20188150; (TS27, RT-PCR) PMID:20188150; 4 more
- Cacna2d3: (TS27, RT-PCR) PMID:20188150; (TS28, RT-PCR) PMID:24453333; 2 more
- Cacna2d4: (TS24, RT-PCR) PMID:20188150; (TS28, RT-PCR) PMID:24453333; 2 more
- Cacnb1: (TS28, RT-PCR) PMID:24453333; (TS28, RT-PCR) PMID:20188150; 2 more
- Cacnb2: (TS27, RT-PCR) PMID:20188150; (TS24, RT-PCR) PMID:20188150; 2 more
- Cacnb3: (TS28, RT-PCR); (TS28, RT-PCR) PMID:24453333; 3 more
- Cacnb4: (TS24, RT-PCR) PMID:20188150; (TS28, RT-PCR) PMID:24453333; 2 more
- Cacng1: (TS28, RNA in situ) PMID:16602821; (TS23, RNA in situ) PMID:16602821
- Cacng3: (TS23, RNA in situ) PMID:16602821; (TS28, RNA in situ) PMID:16602821; 1 more
- Cacng4: (TS28, RNA in situ) PMID:15226823; (TS28, knock-in reporter)
- Cacng5: (TS28, RNA in situ) PMID:16602821; (TS23, RNA in situ) PMID:16602821
- Cacng6: (TS28, RNA in situ) PMID:16602821; (TS23, RNA in situ) PMID:16602821
- Cacng7: (TS23, RNA in situ) PMID:16602821; (TS28, RNA in situ) PMID:16602821
- Cacng8: (TS23, RNA in situ) PMID:16602821; (TS28, RNA in situ) PMID:16602821
- Cad: (TS22, RNA in situ) PMID:14681479
- Cadm1: (TS24, RNA in situ) PMID:11711859; (TS28, RNA in situ) PMID:16602821; 3 more
- Cadm3: (TS28, immunohistochemistry) PMID:15893517
- Cadps: (TS28, RNA in situ) PMID:16602821; (TS28, immunohistochemistry) PMID:16506193; 2 more
- Cadps2: (TS28, immunohistochemistry) PMID:16506193; (TS28, RNA in situ) PMID:17428348; 1 more
- Calb1: (TS25, immunohistochemistry) PMID:28414797; (TS28, RT-PCR); 7 more
- Calb2: (TS22, immunohistochemistry) PMID:23863479; (TS28, RNA in situ) PMID:16602821; 13 more
- Calm1: (TS28, RNA in situ) PMID:16602821; (TS23, RNA in situ) PMID:16602821; 1 more
- Calm2: (TS22, RNA in situ) PMID:14681479
- Calm3: (TS22, RNA in situ) PMID:14681479
- Caln1: (TS28, RNA in situ) PMID:16602821; (TS28, RNA in situ) PMID:11286509; 1 more
- Calu: (TS23, RNA in situ) PMID:16602821; (TS27, western) PMID:22178608; 2 more
- Camk1: (TS28, knock-in reporter) PMID:24194600; (TS28, RT-PCR) PMID:17056143; 5 more
- Camk1d: (TS23, RNA in situ) PMID:17056143; (TS26, RNA in situ) PMID:17056143; 3 more
- Camk1g: (TS27, RT-PCR) PMID:17056143; (TS28, RT-PCR) PMID:17056143; 7 more
- Camk2a: (TS28, RT-PCR); (TS23, RNA in situ) PMID:16602821; 3 more
- Camk2b: (TS23, RNA in situ) PMID:16602821; (TS28, RT-PCR); 1 more
- Camk2d: (TS28, RNA in situ) PMID:16602821; (TS28, RNA in situ) PMID:15226823; 1 more
- Camk2g: (TS22, RNA in situ) PMID:14681479; (TS28, RNA in situ) PMID:16602821; 1 more
- Camk2n1: (TS28, RNA in situ) PMID:20693275; (TS23, RNA in situ) PMID:20693275; 1 more
- Camk2n1os: (TS28, RT-PCR) PMID:20693275
- Camk4: (TS28, RT-PCR); (TS28, RNA in situ) PMID:16602821; 1 more
- Camkk1: (TS23, RNA in situ) PMID:16602821; (TS28, RNA in situ) PMID:16602821
- Caml (calcium modulating ligand): (TS23, RNA in situ) PMID:16602821; (TS28, RNA in situ) PMID:16602821
- Camsap1: (TS28, RNA in situ) PMID:36283405; (TS25, western) PMID:32839317; 2 more
- Camsap2: (TS25, western) PMID:32839317; (TS27, western) PMID:32839317; 1 more
- Camsap3 (calmodulin regulated spectrin-associated protein family, member 3): (TS27, western) PMID:32839317; (TS25, western) PMID:32839317; 1 more
- Camta1: (TS23, RNA in situ) PMID:16602821; (TS28, RNA in situ) PMID:16602821
- Camta2: (TS23, RNA in situ) PMID:21267068
- Cant1: (TS22, RNA in situ) PMID:14681479
- Canx: (TS28, western) PMID:27052163; (TS27, western) PMID:27052163; 1 more
- Cap1: (TS28, RNA in situ) PMID:16602821; (TS26, western) PMID:34204261; 3 more
- Cap2: (TS27, western) PMID:34204261; (TS26, western) PMID:34204261
- Capg: (TS28, RNA in situ) PMID:16602821; (TS23, RNA in situ) PMID:16602821
- Capn15: (TS27, knock-in reporter) PMID:32885237; (TS26, knock-in reporter) PMID:32885237
- Capn5 (calpain 5): (TS28, knock-in reporter)
- Capn7: (TS28, knock-in reporter)
- Caprin1: (TS23, RNA in situ) PMID:16602821; (TS28, RNA in situ) PMID:16602821
- Capzb: (TS24, western) PMID:19806181; (TS28, western) PMID:19806181
- Carf: (TS28, western) PMID:20519520; (TS28, knock-in reporter) PMID:24194600
- Carm1: (TS27, RNA in situ) PMID:16033648; (TS28, RNA in situ) PMID:16602821; 1 more
- Carns1: (TS22, RNA in situ) PMID:14681479
- Cars1: (TS22, RNA in situ) PMID:14681479
- Cartpt: (TS28, RNA in situ) PMID:15226823
- Cask: (TS28, immunohistochemistry) PMID:16874800; (TS28, immunohistochemistry) PMID:16374801; 1 more
- Casp12: (TS28, knock-in reporter)
- Casp2: (TS28, RT-PCR)
- Casp3: (TS22, immunohistochemistry) PMID:19020026; (TS26, immunohistochemistry) PMID:19020026; 5 more
- Casp6: (TS28, RNA in situ) PMID:16602821; (TS23, RNA in situ) PMID:16602821
- Casp8: (TS28, RNA in situ) PMID:16602821; (TS23, RNA in situ) PMID:16602821
- Casr: (TS23, RNA in situ) PMID:16602821; (TS28, RT-PCR) PMID:18223649; 1 more
- Cast: (TS28, knock-in reporter) PMID:24194600
- Cat: (TS22, RNA in situ) PMID:14681479
- Cbfa2t2: (TS22, RNA in situ) PMID:14681479
- Cbfa2t3: (TS28, RNA in situ) PMID:16602821; (TS23, RNA in situ) PMID:16602821
- Cbfb: (TS22, RNA in situ) PMID:14681479; (TS28, RT-PCR) PMID:19121369
- Cbln1: (TS28, RNA in situ) PMID:16602821; (TS28, RT-PCR) PMID:20525073; 3 more
- Cbln2: (TS28, RT-PCR) PMID:16930405; (TS28, RT-PCR) PMID:20525073; 3 more
- Cbln3: (TS23, RNA in situ) PMID:16602821; (TS28, RNA in situ) PMID:16602821
- Cbln4 (cerebellin 4 precursor protein): (TS28, RT-PCR) PMID:16930405; (TS28, northern) PMID:16930405; 2 more
- Cbs: (TS28, immunohistochemistry) PMID:12588964; (TS28, RNA in situ) PMID:12588964
- Cbx1: (TS22, RNA in situ) PMID:14681479
- Cbx2: (TS28, knock-in reporter) PMID:24194600; (TS26, RNA in situ) PMID:16786585
- Cbx4: (TS26, RNA in situ) PMID:16786585
- Cbx5: (TS28, knock-in reporter) PMID:22670227; (TS23, RNA in situ) PMID:16602821; 2 more
- Cbx7: (TS26, RNA in situ) PMID:16786585
- Cbx8: (TS26, RNA in situ) PMID:16786585
- Cc2d1a: (TS27, RNA in situ) PMID:16033914; (TS24, RNA in situ) PMID:16033914
- Ccdc141: (TS28, RNA in situ) PMID:20956536
- Ccdc163: (TS28, RNA in situ) PMID:16602821; (TS23, RNA in situ) PMID:16602821
- Ccdc28a: (TS28, knock-in reporter) PMID:24194600
- Ccdc43: (TS28, RNA in situ) PMID:15226823
- Ccdc50: (TS28, RT-PCR) PMID:33277610
- Ccdc91: (TS23, RNA in situ) PMID:16602821; (TS28, RNA in situ) PMID:16602821
- Cck: (TS28, RT-PCR); (TS25, RNA in situ) PMID:18462884; 7 more
- Cckbr: (TS28, RNA in situ) PMID:16602821; (TS23, RNA in situ) PMID:16602821
- Ccl12: (TS23, RNA in situ) PMID:16602821; (TS28, RNA in situ) PMID:16602821
- Ccl17: (TS23, RNA in situ) PMID:16602821; (TS28, RNA in situ) PMID:16602821
- Ccl2: (TS28, RNA in situ) PMID:16602821; (TS23, RNA in situ) PMID:16602821
- Ccl25: (TS28, RNA in situ) PMID:16602821; (TS23, RNA in situ) PMID:16602821
- Ccl4: (TS28, RNA in situ) PMID:16602821
- Ccl5: (TS28, RNA in situ) PMID:16602821; (TS23, RNA in situ) PMID:16602821
- Ccl6 (C-C motif chemokine ligand 6): (TS28, RNA in situ) PMID:15226823
- Ccl7: (TS23, RNA in situ) PMID:16602821; (TS28, RNA in situ) PMID:16602821
- Ccl9: (TS28, RT-PCR)
- Ccm2 (cerebral cavernous malformation 2): (TS28, RNA in situ) PMID:16455310
- Ccn1: (TS22, RNA in situ) PMID:14681479
- Ccn3: (TS23, RNA in situ) PMID:16602821; (TS28, RNA in situ) PMID:16602821
- Ccna2: (TS28, RNA in situ) PMID:16602821; (TS22, RNA in situ) PMID:14681479; 2 more
- Ccnb1: (TS28, RT-PCR)
- Ccnc: (TS28, RNA in situ) PMID:16602821; (TS23, RNA in situ) PMID:16602821
- Ccnd1: (TS23, RNA in situ) PMID:16602821; (TS28, RNA in situ) PMID:16602821; 4 more
- Ccnd2: (TS22, RNA in situ) PMID:14681479; (TS28, RNA in situ) PMID:15226823; 6 more
- Ccnd3: (TS23, RNA in situ) PMID:16602821; (TS28, RNA in situ) PMID:15226823; 1 more
- Ccndbp1: (TS28, RT-PCR)
- Ccng1: (TS28, RT-PCR)
- Ccnk: (TS28, RNA in situ) PMID:15226823
- Ccnl2: (TS22, RNA in situ) PMID:14681479
- Ccnt1: (TS23, RNA in situ) PMID:16602821; (TS28, RNA in situ) PMID:16602821
- Ccnt2: (TS28, knock-in reporter) PMID:24194600
- Ccr2: (TS28, RT-PCR)
- Ccr4: (TS23, RNA in situ) PMID:16602821; (TS28, RNA in situ) PMID:16602821
- Ccr5: (TS28, RNA in situ) PMID:16602821; (TS28, RT-PCR); 1 more
- Ccr6: (TS23, RNA in situ) PMID:16602821; (TS28, RNA in situ) PMID:16602821
- Ccr7: (TS23, RNA in situ) PMID:16602821; (TS28, RNA in situ) PMID:16602821
- Ccr8 (C-C motif chemokine receptor 8): (TS28, RNA in situ) PMID:16602821
- Ccr9: (TS28, RNA in situ) PMID:16602821; (TS23, RNA in situ) PMID:16602821
- Ccrl2 (C-C motif chemokine receptor-like 2): (TS23, RNA in situ) PMID:16602821; (TS28, RNA in situ) PMID:16602821
- Cct4: (TS28, knock-in reporter) PMID:24194600
- Cd200: (TS23, RNA in situ) PMID:16602821; (TS28, RNA in situ) PMID:16602821
- Cd200r1 (CD200 receptor 1): (TS28, RNA in situ) PMID:16602821; (TS23, RNA in situ) PMID:16602821
- Cd22: (TS28, RT-PCR)
- Cd247: (TS28, RNA in situ) PMID:16602821; (TS28, RT-PCR); 1 more
- Cd38: (TS28, RT-PCR); (TS22, RNA in situ) PMID:14681479
- Cd4: (TS28, RT-PCR)
- Cd40: (TS28, RT-PCR)
- Cd44: (TS28, RT-PCR)
- Cd47: (TS28, RT-PCR); (TS28, RNA in situ) PMID:25288019; 1 more
- Cd53: (TS28, RT-PCR)
- Cd5l: (TS23, RNA in situ) PMID:16602821; (TS28, RNA in situ) PMID:16602821
- Cd7: (TS28, RT-PCR)
- Cd72: (TS28, RNA in situ) PMID:14534257
- Cd79b: (TS28, RT-PCR)
- Cd81 (CD81 antigen): (TS22, RNA in situ) PMID:14681479
- Cd86: (TS23, RNA in situ) PMID:16602821; (TS28, RNA in situ) PMID:16602821
- Cd99l2: (TS28, RNA in situ) PMID:12706889
- Cdc14a: (TS28, knock-in reporter) PMID:24194600; (TS22, RNA in situ) PMID:14681479
- Cdc25c: (TS28, RT-PCR) PMID:36675024
- Cdc34: (TS28, knock-in reporter) PMID:24194600
- Cdc40: (TS27, RNA in situ) PMID:16033648
- Cdc42: (TS28, knock-in reporter) PMID:24194600; (TS28, RT-PCR); 1 more
- Cdc42ep1: (TS23, RNA in situ) PMID:16602821; (TS28, RNA in situ) PMID:16602821
- Cdc42ep4: (TS23, RNA in situ) PMID:16602821; (TS28, RNA in situ) PMID:16602821; 1 more
- Cdc45: (TS23, RNA in situ) PMID:16602821; (TS28, RNA in situ) PMID:16602821; 1 more
- Cdc6: (TS28, RNA in situ) PMID:16602821; (TS23, RNA in situ) PMID:16602821
- Cdc73 (cell division cycle 73, Paf1/RNA polymerase II complex component): (TS23, RNA in situ) PMID:16602821; (TS28, RNA in situ) PMID:16602821
- Cdca2: (TS28, RNA in situ) PMID:15226823
- Cdca5: (TS28, knock-in reporter) PMID:24194600; (TS22, RNA in situ) PMID:14681479
- Cdca7: (TS22, RNA in situ) PMID:14681479
- Cdh1: (TS28, RNA in situ) PMID:16602821; (TS23, RNA in situ) PMID:16602821; 1 more
- Cdh10: (TS22, RNA in situ) PMID:14681479; (TS24, RNA in situ) PMID:22102170
- Cdh11: (TS23, RNA in situ) PMID:16602821; (TS24, RNA in situ) PMID:22102170; 4 more
- Cdh12: (TS24, RNA in situ) PMID:22102170; (TS24, RNA in situ) PMID:20723620; 1 more
- Cdh13: (TS22, RNA in situ) PMID:14681479; (TS22, RNA in situ) PMID:17953485
- Cdh15: (TS28, RNA in situ) PMID:16602821; (TS23, RNA in situ) PMID:16602821
- Cdh18: (TS28, RNA in situ) PMID:16602821; (TS28, RNA in situ) PMID:21862448; 1 more
- Cdh19 (cadherin 19, type 2): (TS22, RNA in situ) PMID:22102170; (TS24, RNA in situ) PMID:22102170
- Cdh2: (TS28, western) PMID:31909712; (TS22, RNA in situ) PMID:14681479
- Cdh20: (TS24, RNA in situ) PMID:22102170; (TS28, RNA in situ) PMID:16602821; 3 more
- Cdh22 (cadherin 22): (TS28, RNA in situ) PMID:16602821; (TS24, RNA in situ) PMID:20723620; 2 more
- Cdh24 (cadherin-like 24): (TS22, RNA in situ) PMID:22102170; (TS24, RNA in situ) PMID:22102170
- Cdh3: (TS28, RNA in situ) PMID:16602821
- Cdh4: (TS22, RNA in situ) PMID:14681479; (TS28, RNA in situ) PMID:16602821; 1 more
- Cdh5: (TS22, RNA in situ) PMID:14681479; (TS23, RNA in situ) PMID:16602821
- Cdh6: (TS28, RNA in situ) PMID:16602821; (TS23, RNA in situ) PMID:16602821; 2 more
- Cdh7: (TS24, RNA in situ) PMID:22102170; (TS22, RNA in situ) PMID:34321999; 1 more
- Cdh8: (TS28, RT-PCR) PMID:22860215; (TS28, RNA in situ) PMID:16602821; 5 more
- Cdh9: (TS24, RNA in situ) PMID:22102170; (TS22, RNA in situ) PMID:22102170
- Cdk1: (TS22, RNA in situ) PMID:14681479
- Cdk11b: (TS22, RNA in situ) PMID:14681479
- Cdk14: (TS22, RNA in situ) PMID:14681479; (TS28, RNA in situ) PMID:9547506
- Cdk17: (TS23, RNA in situ) PMID:16602821; (TS28, RNA in situ) PMID:16602821
- Cdk2: (TS22, RNA in situ) PMID:14681479
- Cdk4: (TS28, RNA in situ) PMID:16602821; (TS22, RNA in situ) PMID:14681479; 2 more
- Cdk5: (TS22, RNA in situ) PMID:14681479; (TS28, RT-PCR); 2 more
- Cdk5r1: (TS23, RNA in situ) PMID:16602821; (TS22, RNA in situ) PMID:14681479; 1 more
- Cdk5rap2: (TS23, RNA in situ) PMID:16602821; (TS28, RNA in situ) PMID:16602821
- Cdk5rap3: (TS28, RNA in situ) PMID:15226823
- Cdk6: (TS28, RNA in situ) PMID:16602821; (TS23, RNA in situ) PMID:16602821
- Cdkl2 (cyclin dependent kinase like 2): (TS28, knock-in reporter) PMID:24194600
- Cdkl3: (TS28, RNA in situ) PMID:20347982; (TS28, RT-PCR) PMID:18412109; 1 more
- Cdkl4: (TS28, knock-in reporter) PMID:24194600
- Cdkl5: (TS28, RNA in situ) PMID:15917271; (TS28, western) PMID:18701457; 2 more
- Cdkn1a: (TS23, RNA in situ) PMID:16602821; (TS28, RNA in situ) PMID:16602821; 1 more
- Cdkn1b: (TS23, RNA in situ) PMID:16602821; (TS28, RNA in situ) PMID:15226823; 1 more
- Cdkn1c: (TS23, RNA in situ) PMID:16602821; (TS28, RNA in situ) PMID:16602821; 1 more
- Cdkn2a: (TS28, RNA in situ) PMID:16602821; (TS23, RNA in situ) PMID:16602821
- Cdkn2aip: (TS27, RNA in situ) PMID:16033648
- Cdkn2b: (TS28, RNA in situ) PMID:16602821; (TS23, RNA in situ) PMID:16602821
- Cdkn2c: (TS23, RNA in situ) PMID:16602821; (TS22, RNA in situ) PMID:14681479; 1 more
- Cdkn2d (cyclin dependent kinase inhibitor 2D): (TS23, RNA in situ) PMID:16602821; (TS28, RNA in situ) PMID:16602821
- Cdnf: (TS28, RNA in situ) PMID:17611540; (TS28, RT-PCR) PMID:17611540; 1 more
- Cdo1 (cysteine dioxygenase 1, cytosolic): (TS22, RNA in situ) PMID:14681479
- Cdon: (TS28, RNA in situ) PMID:16602821; (TS23, RNA in situ) PMID:16602821
- Cdr1os: (TS28, RT-PCR) PMID:29887379
- Cdr2 (cerebellar degeneration-related 2): (TS23, RNA in situ) PMID:16602821; (TS28, RNA in situ) PMID:16602821
- Cds2: (TS28, RNA in situ) PMID:16023307; (TS28, RNA in situ) PMID:16602821; 1 more
- Ceacam1: (TS28, RNA in situ) PMID:16602821; (TS23, RNA in situ) PMID:16602821
- Ceacam14: (TS23, RNA in situ) PMID:16602821; (TS28, RNA in situ) PMID:16602821
- Cebpa: (TS28, RNA in situ) PMID:15226823
- Cebpz: (TS28, RT-PCR)
- Celf1: (TS27, RNA in situ) PMID:16033648
- Celf2: (TS23, RNA in situ) PMID:16602821; (TS27, RNA in situ) PMID:16033648; 1 more
- Celf4: (TS27, RNA in situ) PMID:16033648
- Celf5: (TS27, RNA in situ) PMID:16033648
- Celf6 (CUGBP, Elav-like family member 6): (TS28, knock-in reporter) PMID:24194600; (TS27, RNA in situ) PMID:16033648
- Celsr2: (TS28, knock-in reporter); (TS27, RNA in situ) PMID:11850187
- Celsr3: (TS28, RNA in situ) PMID:16602821; (TS28, RNA in situ) PMID:16487141; 2 more
- Cemip: (TS28, RNA in situ) PMID:16602821; (TS23, RNA in situ) PMID:16602821
- Cemip2: (TS22, RNA in situ) PMID:14681479; (TS22, RNA in situ) PMID:17953485
- Cenpf: (TS22, RNA in situ) PMID:14681479
- Cep120: (TS23, RNA in situ) PMID:16602821; (TS28, RNA in situ) PMID:16602821
- Cep126 (centrosomal protein 126): (TS28, knock-in reporter) PMID:24194600
- Cep152: (TS28, western) PMID:35259752
- Cep164: (TS28, RNA in situ) PMID:15226823; (TS28, knock-in reporter) PMID:24194600
- Cep250: (TS28, RT-PCR)
- Cep295nl: (TS28, RT-PCR) PMID:16985004
- Cerk: (TS22, RNA in situ) PMID:14681479
- Cers5: (TS28, knock-in reporter) PMID:24194600
- Ces2g: (TS22, RNA in situ) PMID:14681479
- Cfap251: (TS28, RNA in situ) PMID:15226823
- Cfap410: (TS22, RNA in situ) PMID:14681479
- Cfdp1: (TS23, RNA in situ) PMID:16602821; (TS28, RNA in situ) PMID:16602821
- Cfh: (TS28, RNA in situ) PMID:16602821; (TS23, RNA in situ) PMID:16602821
- Cfl1: (TS28, western) PMID:17875668; (TS26, RNA in situ) PMID:16919471; 1 more
- Cflar: (TS23, RNA in situ) PMID:16602821; (TS28, RNA in situ) PMID:16602821
- Cftr: (TS28, RT-PCR)
- Chac1: (TS28, western) PMID:22445366
- Chaf1b: (TS22, RNA in situ) PMID:14681479
- Chat: (TS23, RNA in situ) PMID:16602821; (TS28, RNA in situ) PMID:16602821
- Chchd3: (TS23, RNA in situ) PMID:16602821; (TS28, RNA in situ) PMID:16602821
- Chd2: (TS28, RNA in situ) PMID:30277262; (TS22, RNA in situ) PMID:14681479
- Chd4: (TS28, knock-in reporter) PMID:24194600
- Chd5: (TS26, immunohistochemistry) PMID:24120991; (TS28, immunohistochemistry) PMID:24120991; 1 more
- Chd7: (TS28, RNA in situ) PMID:16602821; (TS28, RNA in situ) PMID:30277262; 1 more
- Chd8: (TS28, RNA in situ) PMID:30277262; (TS28, RNA in situ) PMID:30574290; 5 more
- Chdh: (TS22, RNA in situ) PMID:14681479
- Chga: (TS28, RT-PCR)
- Chgb: (TS28, RNA in situ) PMID:16602821; (TS23, RNA in situ) PMID:16602821; 1 more
- Chic1: (TS28, RNA in situ) PMID:16602821; (TS23, RNA in situ) PMID:16602821
- Chic2: (TS28, knock-in reporter) PMID:24194600
- Chka: (TS28, RNA in situ) PMID:15226823
- Chkb: (TS22, RNA in situ) PMID:14681479
- Chl1: (TS23, RNA in situ) PMID:16602821; (TS28, RNA in situ) PMID:10103075; 1 more
- Chlsn: (TS28, knock-in reporter) PMID:24194600
- Chmp2b (charged multivesicular body protein 2B): (TS28, immunohistochemistry) PMID:25698751; (TS28, western) PMID:25698751; 1 more
- Chmp3 (charged multivesicular body protein 3): (TS28, knock-in reporter) PMID:24194600
- Chmp4b: (TS28, western) PMID:25698751
- Chn1: (TS28, RNA in situ) PMID:16602821; (TS28, knock-in reporter) PMID:24194600; 1 more
- Chn2 (chimerin 2): (TS28, RNA in situ) PMID:16602821; (TS23, RNA in situ) PMID:16602821
- Chpt1: (TS28, knock-in reporter) PMID:24194600
- Chrd: (TS28, RNA in situ) PMID:16602821; (TS23, RNA in situ) PMID:16602821; 1 more
- Chrm1: (TS28, RNA in situ) PMID:16602821; (TS23, RNA in situ) PMID:16602821
- Chrm2: (TS28, RNA in situ) PMID:16602821; (TS23, RNA in situ) PMID:16602821
- Chrm3: (TS28, RNA in situ) PMID:16602821; (TS22, RNA in situ) PMID:14681479; 1 more
- Chrm4: (TS22, RNA in situ) PMID:14681479; (TS23, RNA in situ) PMID:16602821; 2 more
- Chrm5: (TS28, RNA in situ) PMID:16602821; (TS23, RNA in situ) PMID:16602821
- Chrna3: (TS23, RNA in situ) PMID:16602821; (TS28, RNA in situ) PMID:16602821
- Chrna4: (TS22, RNA in situ) PMID:14681479; (TS22, RNA in situ) PMID:17953485
- Chrna6: (TS28, RNA in situ) PMID:16602821; (TS23, RNA in situ) PMID:16602821
- Chrna7: (TS23, RNA in situ) PMID:16602821; (TS28, RNA in situ) PMID:16602821; 1 more
- Chrnb2 (cholinergic receptor nicotinic beta 2 subunit): (TS23, RNA in situ) PMID:16602821; (TS28, RNA in situ) PMID:16602821; 2 more
- Chrnb3: (TS23, RNA in situ) PMID:16602821; (TS28, RNA in situ) PMID:16602821
- Chrnb4: (TS28, RNA in situ) PMID:16602821; (TS23, RNA in situ) PMID:16602821
- Chst14: (TS28, RNA in situ) PMID:15226823
- Chst15: (TS22, RNA in situ) PMID:14681479
- Chst2: (TS22, RNA in situ) PMID:14681479
- Chst3: (TS28, knock-in reporter)
- Chsy1: (TS22, RNA in situ) PMID:14681479
- Chtf18: (TS28, knock-in reporter) PMID:24194600
- Chuk: (TS28, RT-PCR)
- Cib1: (TS28, knock-in reporter) PMID:24194600
- Cib2: (TS28, knock-in reporter) PMID:24194600
- Ciita: (TS28, RNA in situ) PMID:16602821; (TS23, RNA in situ) PMID:16602821
- Cimip2c: (TS23, RNA in situ) PMID:16602821
- Cirbp: (TS28, RNA in situ) PMID:15226823; (TS27, RNA in situ) PMID:16033648
- Cisd2: (TS23, RNA in situ) PMID:16602821; (TS28, RNA in situ) PMID:16602821
- Cit: (TS28, RNA in situ) PMID:16602821; (TS23, RNA in situ) PMID:16602821
- Cited2: (TS22, RNA in situ) PMID:14681479
- Cited4: (TS28, RNA in situ) PMID:15226823
- Ciz1: (TS23, RT-PCR) PMID:27163549; (TS28, RT-PCR) PMID:27163549; 1 more
- Ckap4 (cytoskeleton-associated protein 4): (TS28, knock-in reporter) PMID:24194600
- Ckb (creatine kinase, brain): (TS28, RNA in situ) PMID:16602821; (TS22, RNA in situ) PMID:14681479; 1 more
- Ckm: (TS22, RNA in situ) PMID:14681479
- Ckmt1: (TS22, RNA in situ) PMID:14681479; (TS28, RNA in situ) PMID:16602821; 1 more
- Clca3a1: (TS28, RT-PCR) PMID:19210762
- Clca3a2: (TS28, RT-PCR) PMID:19210762
- Clca3b: (TS28, RT-PCR) PMID:19210762
- Clcc1: (TS28, knock-in reporter) PMID:24194600
- Clcn1: (TS28, RNA in situ) PMID:16602821; (TS23, RNA in situ) PMID:16602821
- Clcn2: (TS23, RNA in situ) PMID:16602821; (TS28, RNA in situ) PMID:16602821
- Clcn3: (TS28, knock-in reporter) PMID:24194600
- Cldn1: (TS28, RNA in situ) PMID:16602821; (TS23, RNA in situ) PMID:16602821
- Cldn12 (claudin 12): (TS28, knock-in reporter) PMID:24194600
- Cldn13: (TS28, knock-in reporter) PMID:24194600
- Cldn5: (TS23, RNA in situ) PMID:16602821; (TS28, RT-PCR) PMID:14614146; 1 more
- Clec2e: (TS28, RNA in situ) PMID:15226823
- Clgn: (TS28, RT-PCR)
- Clic4: (TS28, RNA in situ) PMID:24886590
- Clip3 (CAP-GLY domain containing linker protein 3): (TS26, western) PMID:23482493
- Clk1 (CDC-like kinase 1): (TS28, RNA in situ) PMID:15226823
- Clk2: (TS28, RNA in situ) PMID:15226823
- Clmp (CXADR-like membrane protein): (TS28, RNA in situ) PMID:33408624; (TS26, RNA in situ) PMID:33408624; 1 more
- Cln3: (TS28, RNA in situ) PMID:27453211; (TS28, RNA in situ) PMID:16602821; 5 more
- Cln5: (TS23, RNA in situ) PMID:16602821; (TS26, immunohistochemistry) PMID:27508227; 6 more
- Cln6: (TS23, RNA in situ) PMID:16602821; (TS28, RNA in situ) PMID:16602821; 1 more
- Cln8: (TS28, RNA in situ) PMID:16602821; (TS23, RNA in situ) PMID:16602821
- Clock: (TS28, western) PMID:41501308
- Clpb: (TS28, western) PMID:41424860
- Clptm1: (TS28, knock-in reporter) PMID:38942471
- Clpx: (TS28, knock-in reporter) PMID:24194600
- Clstn1: (TS23, RNA in situ) PMID:16602821; (TS28, RNA in situ) PMID:24613359; 1 more
- Clstn2: (TS28, RNA in situ) PMID:24613359
- Clstn3: (TS28, RNA in situ) PMID:24613359
- Cltb: (TS28, RNA in situ) PMID:15226823
- Clu: (TS24, RNA in situ) PMID:18620027; (TS23, RNA in situ) PMID:16602821; 4 more
- Clvs1: (TS28, knock-in reporter) PMID:24194600
- Clybl: (TS22, RNA in situ) PMID:14681479
- Cmklr1: (TS23, RNA in situ) PMID:16602821; (TS28, RNA in situ) PMID:16602821
- Cmklr2: (TS28, knock-in reporter) PMID:24194600
- Cmpk1: (TS22, RNA in situ) PMID:14681479
- Cmpk2: (TS28, knock-in reporter) PMID:24194600
- Cmtm5: (TS28, RNA in situ) PMID:16602821; (TS23, RNA in situ) PMID:16602821
- Cmtr1: (TS27, RNA in situ) PMID:16033648
- Cmtr2: (TS28, knock-in reporter) PMID:24194600
- Cnbp: (TS28, knock-in reporter) PMID:24194600; (TS28, RT-PCR); 1 more
- Cnih1: (TS22, RNA in situ) PMID:14681479
- Cnih2: (TS28, knock-in reporter) PMID:24194600; (TS22, RNA in situ) PMID:14681479
- Cnih3: (TS22, RNA in situ) PMID:14681479
- Cnmd: (TS28, RNA in situ) PMID:16602821; (TS23, RNA in situ) PMID:16602821

Structure: hippocampus
Identifier: EMAPA:32845
Parent terms: part of telencephalon; part of hippocampal formation
Child terms with annotated genes: hippocampus marginal layer (8); hippocampus ventricular layer (30); hippocampus region (623); fimbria hippocampus (45); hippocampus layer (362); hippocampus alveus (4)
